Relations of Homo sapiens GNL2 in MSigDB transcription factor motif sets, through Pathway Commons

GNL2 has its expression controlled by E4F1; ELK1; ETS2; ETV4; FOXJ1; FOXO4; GABPA; GABPB1; GABPB2; HOXA9; MEIS1; SRY; STAT1; STAT6.